Organism: Macaca mulatta
Source: Gene Ontology annotations
Aspect: cellular component
Evidence codes: IEA electronic annotation

Genes annotated directly: located in, IEA (9):
CLRN2, EPS8, EPS8L2, LHFPL5, MYO15A, PTPRQ, TRPA1, USH2A, WHRN

Further genes annotated to more specific terms (46):
- A0A5F7ZFZ2
- ADGRV1 (adhesion G protein-coupled receptor V1)
- ANKS4B (ankyrin repeat and sterile alpha motif domain containing 4B)
- ATP8B1 (ATPase phospholipid transporting 8B1)
- BBS2 (Bardet-Biedl syndrome 2)
- CDC14A (cell division cycle 14A)
- CEACAM16 (CEA cell adhesion molecule 16, tectorial membrane component)
- CIB2 (calcium and integrin binding family member 2)
- CLRN1 (clarin 1)
- DCDC2 (doublecortin domain containing 2)
- DIAPH3 (diaphanous related formin 3)
- ESPN (espin)
- ESPNL (espin like)
- FCHSD2 (FCH and double SH3 domains 2)
- FSCN2 (fascin actin-bundling protein 2, retinal)
- GRXCR1 (glutaredoxin and cysteine rich domain containing 1)
- HOMER2 (homer scaffold protein 2)
- IFT20 (intraflagellar transport 20)
- KNCN (kinocilin)
- LOXHD1 (lipoxygenase homology PLAT domains 1)
- MKKS (MKKS centrosomal shuttling protein)
- MORN4 (MORN repeat containing 4)
- MPP1 (MAGUK p55 scaffold protein 1)
- MYO1C (myosin IC)
- MYO3A (myosin IIIA)
- MYO3B (myosin IIIB)
- MYO7A (myosin VIIA)
- NHERF1 (NHERF family PDZ scaffold protein 1)
- PAFAH1B1 (platelet activating factor acetylhydrolase 1b regulatory subunit 1)
- PCDH15 (protocadherin related 15)
- PJVK (pejvakin)
- PKHD1L1 (PKHD1 like 1)
- PLS1 (plastin 1)
- RAC1 (Rac family small GTPase 1)
- RDX (radixin)
- RIPOR2 (RHO family interacting cell polarization regulator 2)
- RSPH9 (radial spoke head component 9)
- STRC (stereocilin)
- STX4 (syntaxin 4)
- TLR9 (toll like receptor 9)
- TMC1 (transmembrane channel like 1)
- TMC2 (transmembrane channel like 2)
- TPRN (taperin)
- TRIOBP (TRIO and F-actin binding protein)
- TSPEAR (thrombospondin type laminin G domain and EAR repeats)
- USH1C (USH1 protein network component harmonin)

GO term: stereocilium bundle
A bundle of cross-linked stereocilia, arranged around a kinocilium on the apical surface of a sensory hair cell (e.g. a neuromast, auditory or vestibular hair cell). Stereocilium bundles act as mechanosensory organelles by responding to fluid motion or fluid pressure changes.
Identifier: GO:0032421
Synonyms: stereocilia bundle
Parent terms: is a cluster of actin-based cell projections
Child terms with annotated genes: stereocilia coupling link (5); stereocilium (46); kinocilium (9)
